# Cohesin Loading onto Chromatin

Organism: Homo sapiens
Source: Harmonizome dataset Reactome Pathways 2024
Set type: pathway
Association: protein-pathway associations from curated pathways
Measurement: association by literature curation

Genes (10):
MAU2, NIPBL, PDS5A, PDS5B, RAD21, SMC1A, SMC3, STAG1, STAG2, WAPL

Link: https://reactome.org/PathwayBrowser/#/R-HSA-2470946
